MP_UNIDIRECTIONAL_CIRCLING
Mus musculus, MSigDB 2026.2.Mm, Mammalian Phenotype Ontology

circling behavior in one direction only, either clockwise or counterclockwise

Exact source: MP:0001396

Members (9):
Btbd9 Chn1 Drd2 Ftl1 Gnao1 Kcne1 Kcnma1 Slc12a2 Tshr
